Relations of Homo sapiens EXOSC2 in curated interaction databases, through Pathway Commons

EXOSC2 interacts with ABCA9 (HPRD) [PMID 11719186, 15175153]; AICDA (IntAct/BioGRID) [PMID 21255825, 34983926]; ANLN (BioGRID) [PMID 31586073]; ASXL2 (IntAct/BioGRID) [PMID 26496610]; AURKA (BioGRID) [PMID 32989298]; BAP1 (BioGRID) [PMID 35446349]; BARD1 (BioGRID) [PMID 22990118]; BICD2 (BioGRID) [PMID 28718761]; BRD4 (BioGRID) [PMID 32416067]; BRD7 (BioGRID) [PMID 30940648]; C1D (IntAct/BioGRID) [PMID 17412707, 28514442, 33961781]; CAND1 (IntAct/BioGRID) [PMID 21145461]; CCNO (HPRD) [PMID 14527413]; CHMP4B (BioGRID) [PMID 31586073]; CIT (BioGRID) [PMID 31586073]; CLK2 (IntAct/BioGRID) [PMID 32707033]; COMMD4 (IntAct/BioGRID) [PMID 26186194, 28514442]; CYLD (BioGRID) [PMID 31067453]; DCAF13 (BioGRID) [PMID 29499938]; DCP2 (HPRD) [PMID 14527413]; DCPS (BioGRID) [PMID 29478914]; DDRGK1 (BioGRID) [PMID 32807901]; DDX46 (BioGRID) [PMID 35831314]; DEK (BioGRID) [PMID 22939629]; DHPS (IntAct/BioGRID) [PMID 27173435].
EXOSC2 interacts with DIS3 (IntAct/BioGRID/HPRD) [PMID 11719186, 20531386, 26344197, 33961781]; DIS3L (IntAct/BioGRID) [PMID 20531386, 20531389, 24981860, 26496610, 33961781]; DOT1L (BioGRID) [PMID 35850772]; DRG1 (BioGRID) [PMID 35271311]; EFTUD2 (BioGRID) [PMID 28515276]; EIF4E2 (BioGRID) [PMID 24981860]; ESR1 (IntAct/BioGRID) [PMID 31527615]; ESR2 (BioGRID) [PMID 29509190]; EXOSC1 (IntAct/DIP/BioGRID/HPRD) [PMID 11719186, 12788944, 24981860, 25043052, 26344197, 26496610 and 3 more]; EXOSC10 (IntAct/DIP/BioGRID/HPRD) [PMID 11719186, 16396833, 17545563, 21255825, 24981860, 25043052 and 5 more]; EXOSC3 (IntAct/DIP/BioGRID/HPRD) [PMID 11719186, 16396833, 17545563, 20531389, 21255825, 22939629 and 9 more]; EXOSC4 (BIND/IntAct/DIP/BioGRID/HPRD) [PMID 11719186, 12419256, 14527413, 17545563, 20531386, 22939629 and 7 more]; EXOSC5 (IntAct/DIP/BioGRID/HPRD) [PMID 11719186, 22939629, 24981860, 25043052, 26344197, 26496610 and 2 more]; EXOSC6 (IntAct/DIP/BioGRID/HPRD) [PMID 11719186, 24981860, 25043052, 26344197, 26496610, 33961781]; EXOSC7 (BIND/IntAct/DIP/BioGRID/HPRD) [PMID 11719186, 12419256, 15231747, 24981860, 25043052, 26186194 and 6 more]; EXOSC8 (IntAct/DIP/BioGRID/HPRD) [PMID 11719186, 17545563, 24981860, 25043052, 26186194, 26344197 and 4 more]; EXOSC9 (IntAct/DIP/BioGRID/HPRD) [PMID 11719186, 12788944, 17412707, 17545563, 22939629, 24981860 and 6 more]; FANCD2 (BioGRID) [PMID 31180492]; FBXL4 (IntAct/BioGRID) [PMID 26496610]; FOXA1 (BioGRID) [PMID 27926873]; FZR1 (BioGRID) [PMID 33306668]; G3BP2 (BioGRID) [PMID 35271311]; GABARAP (IntAct) [PMID 20562859]; GALNT13 (BioGRID) [PMID 15231747]; GEMIN5 (BioGRID) [PMID 35831314].
EXOSC2 interacts with GIGYF2 (BioGRID) [PMID 24981860]; GPX1 (BioGRID) [PMID 22863883]; H3-3A (BioGRID) [PMID 36089195]; H3-3B (BioGRID) [PMID 36089195]; H3C1 (IntAct/BioGRID) [PMID 29568061, 36089195]; H3C10 (IntAct/BioGRID) [PMID 29568061, 36089195]; H3C11 (IntAct/BioGRID) [PMID 29568061, 36089195]; H3C12 (IntAct/BioGRID) [PMID 29568061, 36089195]; H3C2 (IntAct/BioGRID) [PMID 29568061, 36089195]; H3C3 (IntAct/BioGRID) [PMID 29568061, 36089195]; H3C4 (IntAct/BioGRID) [PMID 29568061, 36089195]; H3C6 (IntAct/BioGRID) [PMID 29568061, 36089195]; H3C7 (IntAct/BioGRID) [PMID 29568061, 36089195]; H3C8 (IntAct/BioGRID) [PMID 29568061, 36089195]; H4C1 (BioGRID) [PMID 30804502]; H4C11 (BioGRID) [PMID 30804502]; H4C12 (BioGRID) [PMID 30804502]; H4C13 (BioGRID) [PMID 30804502]; H4C14 (BioGRID) [PMID 30804502]; H4C15 (BioGRID) [PMID 30804502]; H4C16 (BioGRID) [PMID 30804502]; H4C2 (BioGRID) [PMID 30804502]; H4C3 (BioGRID) [PMID 30804502]; H4C4 (BioGRID) [PMID 30804502]; H4C5 (BioGRID) [PMID 30804502].
EXOSC2 interacts with H4C6 (BioGRID) [PMID 30804502]; H4C8 (BioGRID) [PMID 30804502]; H4C9 (BioGRID) [PMID 30804502]; HBS1L (BioGRID) [PMID 24981860, 33961781]; HDGF (IntAct/BioGRID) [PMID 21907836]; HNF4A (BIND) [PMID 14988562]; HNRNPD (IntAct) [PMID 11719186]; IFI16 (BioGRID) [PMID 25693804]; JUN (IntAct) [PMID 25609649]; KAT6A (BioGRID) [PMID 26496610]; KHSRP (BIND/IntAct/BioGRID) [PMID 11719186, 15175153]; KPNB1 (BioGRID) [PMID 26344197]; L1TD1 (IntAct) [PMID 25702638]; LIN28A (IntAct) [PMID 34816099]; LRRC47 (IntAct/BioGRID) [PMID 27173435]; LUM (IntAct/BioGRID) [PMID 27173435]; MALSU1 (IntAct/BioGRID) [PMID 26496610]; MAP1LC3A (IntAct) [PMID 20562859]; MAP1LC3B (BioGRID) [PMID 33545068]; MAST1 (IntAct/BioGRID) [PMID 32707033]; MDC1 (BioGRID) [PMID 22990118]; MEPCE (BioGRID) [PMID 17643375]; METTL22 (BioGRID) [PMID 23349634]; MNDA (IntAct/BioGRID) [PMID 25665578]; MOB3C (BioGRID) [PMID 37536630].
EXOSC2 interacts with MPHOSPH6 (IntAct/BioGRID) [PMID 11719186, 16396833, 24981860, 26344197, 26496610, 28877463 and 2 more]; MRPL48 (BioGRID) [PMID 15231747]; MTDH (IntAct/BioGRID) [PMID 34591612]; MTREX (IntAct/BioGRID/HPRD) [PMID 11719186, 24981860, 33961781, 35831314]; MYC (BioGRID) [PMID 36424410]; NCL (IntAct/BioGRID) [PMID 26496610, 27049334]; NFX1 (BioGRID) [PMID 31059266]; NPM1 (BioGRID) [PMID 35271311]; NT5DC3 (IntAct/BioGRID) [PMID 26496610]; NVL (BioGRID) [PMID 33961781]; NXF1 (BioGRID) [PMID 22658674]; OASL (IntAct/BioGRID) [PMID 30833792]; ORC1 (IntAct/BioGRID) [PMID 26496610]; OSTM1 (BioGRID) [PMID 32188736]; PALS2 (HPRD) [PMID 11719186]; PARN (BioGRID/HPRD) [PMID 11719186, 14527413, 35831314]; PAWR (BioGRID) [PMID 35831314]; PDP1 (HPRD) [PMID 14527413]; PEX1 (IntAct/BioGRID) [PMID 26496610]; PHB1 (BioGRID) [PMID 27025967]; PHF10 (IntAct/BioGRID) [PMID 24981860]; PIH1D1 (BioGRID) [PMID 28515276]; PLEKHA4 (BioGRID) [PMID 31091453]; PLXNA3 (IntAct/BioGRID) [PMID 26496610]; PNN (IntAct/BioGRID) [PMID 30021884].
EXOSC2 interacts with PPIE (BioGRID) [PMID 27684187]; PRC1 (IntAct/BioGRID) [PMID 26496610, 31586073]; PRKAB2 (IntAct/BioGRID) [PMID 32707033]; PRMT1 (BioGRID) [PMID 34728620]; PRRC2A (IntAct/BioGRID) [PMID 26496610]; PSKH1 (IntAct/BioGRID) [PMID 32707033]; PSMA2 (BioGRID) [PMID 26344197]; PSPC1 (BioGRID) [PMID 35271311]; PTEN (BioGRID) [PMID 31685992]; PTGR2 (BioGRID) [PMID 26496610]; PTK2 (IntAct/BioGRID) [PMID 32707033]; RACK1 (BioGRID) [PMID 35271311]; RAN (BioGRID) [PMID 22939629, 26344197]; RARA (BioGRID) [PMID 35271311]; RBM7 (BioGRID) [PMID 24981860, 33961781, 35271311]; RC3H1 (BioGRID) [PMID 30209976]; RC3H2 (BioGRID) [PMID 30209976]; RECQL4 (BioGRID) [PMID 29229926]; RNF8 (BIND/IntAct/BioGRID/HPRD) [PMID 15231747]; RPL5 (BioGRID) [PMID 35271311]; RPS16 (BioGRID) [PMID 35271311]; RPS6KA5 (IntAct/BioGRID) [PMID 32707033]; RSRC1 (IntAct/BioGRID) [PMID 27173435]; SBK3 (IntAct/BioGRID) [PMID 32296183]; SCARB2 (IntAct/BioGRID) [PMID 30833792].
EXOSC2 interacts with SCYL3 (IntAct/BioGRID) [PMID 32707033]; SFPQ (BioGRID) [PMID 35271311]; SIK1 (IntAct/BioGRID) [PMID 32707033]; SLIT2 (IntAct/BioGRID) [PMID 27173435]; SLK (IntAct/BioGRID) [PMID 32707033]; SNRNP70 (BioGRID) [PMID 29802200]; SPDYE4 (IntAct) [PMID 35016035]; SRP9 (BioGRID) [PMID 35271311]; ST6GALNAC1 (BioGRID) [PMID 15231747]; STAG2 (BioGRID) [PMID 26344197]; STAU1 (BioGRID) [PMID 36232890]; STK38 (IntAct/BioGRID) [PMID 32707033]; THOP1 (BioGRID) [PMID 24981860]; TRIM67 (BioGRID) [PMID 36215168]; UBC (BioGRID) [PMID 16196087]; UFL1 (BioGRID) [PMID 32807901]; UPF1 (IntAct/BioGRID/HPRD) [PMID 14527413, 18423202, 35831314]; UPF2 (BioGRID/HPRD) [PMID 14527413, 35831314]; UPF3A (BioGRID) [PMID 14527413]; UPF3B (BioGRID/HPRD) [PMID 14527413, 35831314]; UTP15 (BioGRID) [PMID 33961781]; WDR43 (BioGRID) [PMID 33961781]; WDR46 (IntAct/BioGRID) [PMID 26496610]; WDR75 (BioGRID) [PMID 33961781]; XRN1 (BioGRID) [PMID 35831314].
EXOSC2 interacts with XRN2 (BioGRID) [PMID 35831314]; ZC3H18 (BioGRID) [PMID 29298432]; ZCCHC8 (BioGRID) [PMID 24981860, 33961781]; ZFC3H1 (BioGRID) [PMID 33961781]; ZFP36L1 (BioGRID) [PMID 18326031]; ZNF408 (BIND/IntAct/BioGRID/HPRD) [PMID 15231747]; ZRANB1 (BioGRID) [PMID 35944360].
EXOSC2 is affected by magnesium(2+) (IntAct) [PMID 14681455, 17174896, 20531386, 23352926, 23439679, 23910895 and 2 more].
EXOSC2 is in a complex with DCP2 (CORUM) [PMID 14527413]; DIS3 (IntAct/CORUM) [PMID 11719186, 14681455, 17174896, 20531386, 23352926, 23439679 and 3 more]; DIS3L (IntAct/CORUM) [PMID 14681455, 17174896, 20531386, 20531389, 23352926, 23439679 and 3 more]; EXOSC1 (IntAct/CORUM) [PMID 11719186, 14681455, 17174896, 20531386, 20531389, 23352926 and 4 more]; EXOSC10 (IntAct/CORUM) [PMID 11719186, 14527413, 14681455, 17174896, 20531386, 20531389 and 5 more]; EXOSC3 (IntAct/CORUM) [PMID 11719186, 14681455, 17174896, 20531386, 20531389, 23352926 and 4 more]; EXOSC4 (IntAct/CORUM) [PMID 11719186, 14527413, 14681455, 17174896, 20531386, 20531389 and 5 more]; EXOSC5 (IntAct/CORUM) [PMID 11719186, 14681455, 17174896, 20531386, 20531389, 23352926 and 4 more]; EXOSC6 (IntAct/CORUM) [PMID 11719186, 14681455, 17174896, 20531386, 20531389, 23352926 and 4 more]; EXOSC7 (IntAct/CORUM) [PMID 11719186, 14681455, 17174896, 20531386, 20531389, 23352926 and 4 more]; EXOSC8 (IntAct/CORUM) [PMID 11719186, 14681455, 17174896, 20531386, 20531389, 23352926 and 4 more]; EXOSC9 (IntAct/CORUM) [PMID 11719186, 14681455, 17174896, 20531386, 20531389, 23352926 and 4 more]; MPHOSPH6 (CORUM) [PMID 20531389]; PARN (CORUM) [PMID 14527413]; UPF1 (CORUM) [PMID 14527413]; UPF2 (CORUM) [PMID 14527413]; UPF3B (CORUM) [PMID 14527413]; XRN1 (CORUM) [PMID 14527413]; XRN2 (CORUM) [PMID 14527413].